Organism: Mus musculus
Source: MSigDB 2026.2.Mm, GO biological process

Members (1774):
A1cf, Aar2, Abcc2, Acin1, Adam3, Adar, Adarb1, Adarb2, Ago1, Ago2, Ago3, Ago4, Ahcyl1, Akap8l, Akr1c6, Alkbh5, Alyref, Alyref2, Alyreffm1, Alyreffm3, Angel1, Angel2, Anxa2, Ap3b1, Apex1,
Aplp1, Apobec1, Apobec2, App, Aqr, Arb2a, Arglu1, Arid5a, Atf2, Atf4, Atm, Atxn2l, Axin2, Bag4, Banp, BC005624, Bcas2, Bclaf3, Bicc1, Boll, Brf1, Btg2, Bud13, Bud31, C1qbp,
C5ar1, Cacng7, Cactin, Calcr, Caprin1, Carhsp1, Casc3, Cbll1, Ccdc12, Ccnb1, Ccnl1, Ccnl2, Cd2bp2, Cdc40, Cdc5l, Cdc5lrt8, Cdc5lrt9, Cdc73, Cdk11b, Cdk13, Cdk9, Cebpg, Celf1, Celf2, Celf3,
Celf4, Celf5, Celf6, Cenatac, Cfap161, Chd8, Cirbp, CK137956, Clasrp, Clns1a, Clp1, Cmtr1, Cmtr2, Cnot1, Cnot10, Cnot2, Cnot3, Cnot4, Cnot6, Cnot6l, Cnot7, Cnot8, Cnot9, Coil, Cpeb1,
Cpeb3, Cpsf1, Cpsf2, Cpsf3, Cpsf4, Cpsf4l, Cpsf6, Cpsf7, Creb1, Crnkl1, Cryz, Csdc2, Csde1, Cstf1, Cstf2, Cstf2t, Cstf3, Ctif, Ctnnbl1, Cul4a, Cwc15, Cwc22, Cwc22rt3, Cwc25, Cwf19l1,
Cwf19l2, Dazap1, Dazl, Dbr1, Dcaf12, Dcp1a, Dcp1b, Dcp2, Dcps, Ddx17, Ddx20, Ddx23, Ddx39a, Ddx39b, Ddx41, Ddx42, Ddx43, Ddx46, Ddx5, Dhx16, Dhx34, Dhx36, Dhx38, Dhx40, Dhx8,
Dhx9, Dicer1, Dis3, Dis3l, Dis3l2, Dkc1, Dnajb11, Dnajc17, Dnd1, Dxo, Dyrk1a, E2f1, Edc3, Edc4, Eftud2, Eif1, Eif3e, Eif4a3, Eif4a3l1, Eif4a3l2, Eif4enif1, Elavl1, Elavl4, Enpp1, Epha4,
Ereg, Ern1, Ern2, Esrp1, Esrp2, Ess2, Exosc1, Exosc10, Exosc2, Exosc3, Exosc4, Exosc5, Exosc6, Exosc7, Exosc8, Exosc9, Fam76b, Fastk, Fastkd1, Fastkd2, Fastkd3, Fastkd5, Fbll1, Fbxo24, Fip1l1,
Flna, Fmr1, Foxe3, Fra10ac1, Fto, Fus, Fxr1, Fxr2, Gcfc2, Gdnf, Gemin2, Gemin4, Gemin5, Gemin6, Gemin7, Gemin8, Gigyf2, Gm14010, Gm22004, Gm22005, Gm22013, Gm22019, Gm22021, Gm22031, Gm22042,
Gm22043, Gm22044, Gm22045, Gm22054, Gm22055, Gm22056, Gm22057, Gm22060, Gm22061, Gm22062, Gm22063, Gm22067, Gm22069, Gm22070, Gm22073, Gm22078, Gm22079, Gm22082, Gm22085, Gm22087, Gm22089, Gm22090, Gm22105, Gm22106, Gm22107,
Gm22113, Gm22114, Gm22116, Gm22122, Gm22126, Gm22127, Gm22129, Gm22139, Gm22140, Gm22145, Gm22148, Gm22155, Gm22157, Gm22165, Gm22169, Gm22177, Gm22208, Gm22212, Gm22215, Gm22220, Gm22221, Gm22226, Gm22229, Gm22236, Gm22245,
Gm22248, Gm22249, Gm22251, Gm22259, Gm22260, Gm22263, Gm22264, Gm22265, Gm22279, Gm22281, Gm22283, Gm22286, Gm22287, Gm22290, Gm22294, Gm22296, Gm22297, Gm22301, Gm22302, Gm22305, Gm22306, Gm22307, Gm22308, Gm22317, Gm22321,
Gm22333, Gm22335, Gm22336, Gm22345, Gm22350, Gm22351, Gm22359, Gm22361, Gm22364, Gm22365, Gm22378, Gm22381, Gm22392, Gm22418, Gm22421, Gm22423, Gm22443, Gm22444, Gm22446, Gm22448, Gm22450, Gm22451, Gm22452, Gm22454, Gm22456,
Gm22458, Gm22472, Gm22474, Gm22476, Gm22479, Gm22491, Gm22500, Gm22502, Gm22503, Gm22507, Gm22509, Gm22513, Gm22523, Gm22534, Gm22540, Gm22542, Gm22543, Gm22549, Gm22550, Gm22557, Gm22572, Gm22573, Gm22575, Gm22576, Gm22577,
Gm22578, Gm22583, Gm22591, Gm22593, Gm22597, Gm22605, Gm22606, Gm22608, Gm22618, Gm22621, Gm22623, Gm22628, Gm22633, Gm22638, Gm22645, Gm22654, Gm22656, Gm22658, Gm22663, Gm22675, Gm22681, Gm22685, Gm22686, Gm22699, Gm22708,
Gm22713, Gm22716, Gm22717, Gm22720, Gm22733, Gm22738, Gm22739, Gm22740, Gm22741, Gm22746, Gm22747, Gm22749, Gm22753, Gm22764, Gm22766, Gm22769, Gm22779, Gm22783, Gm22805, Gm22808, Gm22809, Gm22810, Gm22818, Gm22826, Gm22827,
Gm22828, Gm22829, Gm22845, Gm22847, Gm22866, Gm22868, Gm22880, Gm22883, Gm22885, Gm22886, Gm22887, Gm22911, Gm22929, Gm22935, Gm22945, Gm22950, Gm22951, Gm22956, Gm22958, Gm22960, Gm22965, Gm22969, Gm22970, Gm22971, Gm22973,
Gm22974, Gm22975, Gm22977, Gm22978, Gm22979, Gm22984, Gm22985, Gm22995, Gm22997, Gm23000, Gm23002, Gm23003, Gm23013, Gm23021, Gm23022, Gm23025, Gm23031, Gm23032, Gm23035, Gm23038, Gm23039, Gm23040, Gm23041, Gm23042, Gm23044,
Gm23050, Gm23054, Gm23055, Gm23056, Gm23057, Gm23058, Gm23059, Gm23080, Gm23093, Gm23095, Gm23096, Gm23097, Gm23099, Gm23100, Gm23101, Gm23102, Gm23103, Gm23104, Gm23109, Gm23111, Gm23113, Gm23116, Gm23117, Gm23118, Gm23124,
Gm23125, Gm23137, Gm23138, Gm23140, Gm23142, Gm23143, Gm23144, Gm23148, Gm23151, Gm23167, Gm23169, Gm23185, Gm23186, Gm23191, Gm23194, Gm23196, Gm23199, Gm23203, Gm23205, Gm23206, Gm23207, Gm23210, Gm23214, Gm23216, Gm23219,
Gm23226, Gm23229, Gm23230, Gm23231, Gm23238, Gm23239, Gm23240, Gm23241, Gm23242, Gm23244, Gm23247, Gm23248, Gm23249, Gm23258, Gm23260, Gm23264, Gm23269, Gm23275, Gm23287, Gm23293, Gm23294, Gm23298, Gm23302, Gm23303, Gm23308,
Gm23312, Gm23316, Gm23318, Gm23322, Gm23326, Gm23330, Gm23331, Gm23336, Gm23337, Gm23341, Gm23345, Gm23349, Gm23350, Gm23354, Gm23355, Gm23369, Gm23376, Gm23378, Gm23379, Gm23390, Gm23402, Gm23405, Gm23407, Gm23410, Gm23412,
Gm23421, Gm23422, Gm23423, Gm23428, Gm23429, Gm23431, Gm23434, Gm23435, Gm23441, Gm23445, Gm23447, Gm23448, Gm23452, Gm23453, Gm23458, Gm23459, Gm23460, Gm23461, Gm23462, Gm23463, Gm23464, Gm23467, Gm23470, Gm23483, Gm23485,
Gm23494, Gm23497, Gm23502, Gm23503, Gm23506, Gm23507, Gm23509, Gm23510, Gm23511, Gm23515, Gm23516, Gm23517, Gm23518, Gm23520, Gm23523, Gm23535, Gm23538, Gm23540, Gm23545, Gm23567, Gm23570, Gm23573, Gm23579, Gm23585, Gm23610,
Gm23614, Gm23622, Gm23623, Gm23625, Gm23627, Gm23628, Gm23629, Gm23641, Gm23645, Gm23648, Gm23649, Gm23655, Gm23656, Gm23661, Gm23664, Gm23676, Gm23677, Gm23678, Gm23680, Gm23686, Gm23690, Gm23691, Gm23692, Gm23712, Gm23714,
Gm23721, Gm23725, Gm23727, Gm23730, Gm23731, Gm23733, Gm23735, Gm23737, Gm23738, Gm23741, Gm23744, Gm23754, Gm23788, Gm23790, Gm23792, Gm23793, Gm23794, Gm23796, Gm23805, Gm23814, Gm23815, Gm23817, Gm23819, Gm23838, Gm23845,
Gm23846, Gm23847, Gm23848, Gm23850, Gm23851, Gm23856, Gm23858, Gm23864, Gm23879, Gm23887, Gm23889, Gm23895, Gm23901, Gm23907, Gm23924, Gm23926, Gm23928, Gm23932, Gm23940, Gm23941, Gm23942, Gm23947, Gm23955, Gm23958, Gm23966,
Gm23970, Gm23972, Gm23975, Gm23977, Gm23980, Gm23981, Gm24002, Gm24003, Gm24004, Gm24018, Gm24030, Gm24032, Gm24035, Gm24036, Gm24037, Gm24038, Gm24041, Gm24042, Gm24043, Gm24046, Gm24056, Gm24086, Gm24097, Gm24099, Gm24116,
Gm24121, Gm24126, Gm24128, Gm24129, Gm24131, Gm24136, Gm24141, Gm24142, Gm24144, Gm24145, Gm24149, Gm24150, Gm24152, Gm24162, Gm24164, Gm24168, Gm24178, Gm24182, Gm24185, Gm24192, Gm24198, Gm24200, Gm24202, Gm24204, Gm24207,
Gm24211, Gm24218, Gm24223, Gm24234, Gm24251, Gm24254, Gm24256, Gm24259, Gm24261, Gm24263, Gm24265, Gm24267, Gm24268, Gm24274, Gm24283, Gm24285, Gm24291, Gm24292, Gm24296, Gm24304, Gm24311, Gm24316, Gm24317, Gm24319, Gm24340,
Gm24356, Gm24374, Gm24378, Gm24381, Gm24382, Gm24384, Gm24388, Gm24392, Gm24393, Gm24399, Gm24400, Gm24405, Gm24407, Gm24409, Gm24410, Gm24414, Gm24415, Gm24423, Gm24430, Gm24435, Gm24437, Gm24445, Gm24446, Gm24448, Gm24449,
Gm24456, Gm24457, Gm24459, Gm24461, Gm24464, Gm24465, Gm24468, Gm24481, Gm24490, Gm24491, Gm24492, Gm24497, Gm24499, Gm24502, Gm24504, Gm24508, Gm24517, Gm24521, Gm24522, Gm24524, Gm24525, Gm24526, Gm24527, Gm24535, Gm24536,
Gm24537, Gm24538, Gm24546, Gm24547, Gm24552, Gm24565, Gm24569, Gm24582, Gm24592, Gm24593, Gm24596, Gm24611, Gm24612, Gm24614, Gm24621, Gm24622, Gm24623, Gm24624, Gm24626, Gm24630, Gm24631, Gm24635, Gm24646, Gm24651, Gm24655,
Gm24661, Gm24666, Gm24667, Gm24668, Gm24669, Gm24671, Gm24674, Gm24676, Gm24678, Gm24686, Gm24691, Gm24695, Gm24697, Gm24701, Gm24704, Gm24707, Gm24708, Gm24716, Gm24725, Gm24735, Gm24737, Gm24750, Gm24754, Gm24762, Gm24763,
Gm24764, Gm24765, Gm24775, Gm24788, Gm24796, Gm24797, Gm24805, Gm24817, Gm24831, Gm24833, Gm24836, Gm24839, Gm24840, Gm24846, Gm24848, Gm24851, Gm24856, Gm24861, Gm24863, Gm24867, Gm24870, Gm24871, Gm24875, Gm24878, Gm24887,
Gm24890, Gm24892, Gm24897, Gm24901, Gm24905, Gm24917, Gm24919, Gm24921, Gm24922, Gm24924, Gm24925, Gm24927, Gm24928, Gm24929, Gm24940, Gm24947, Gm24965, Gm24968, Gm24977, Gm25004, Gm25005, Gm25006, Gm25007, Gm25008, Gm25014,
Gm25020, Gm25023, Gm25024, Gm25039, Gm25045, Gm25047, Gm25052, Gm25054, Gm25061, Gm25078, Gm25080, Gm25081, Gm25097, Gm25099, Gm25101, Gm25102, Gm25104, Gm25106, Gm25112, Gm25115, Gm25124, Gm25126, Gm25130, Gm25131, Gm25132,
Gm25134, Gm25135, Gm25137, Gm25140, Gm25141, Gm25142, Gm25143, Gm25147, Gm25160, Gm25163, Gm25176, Gm25177, Gm25179, Gm25184, Gm25186, Gm25189, Gm25199, Gm25201, Gm25202, Gm25204, Gm25205, Gm25207, Gm25217, Gm25235, Gm25245,
Gm25253, Gm25257, Gm25258, Gm25259, Gm25260, Gm25268, Gm25269, Gm25270, Gm25279, Gm25280, Gm25284, Gm25289, Gm25294, Gm25308, Gm25309, Gm25312, Gm25313, Gm25321, Gm25322, Gm25323, Gm25326, Gm25327, Gm25328, Gm25332, Gm25335,
Gm25337, Gm25338, Gm25354, Gm25360, Gm25362, Gm25364, Gm25380, Gm25384, Gm25390, Gm25401, Gm25411, Gm25412, Gm25414, Gm25416, Gm25421, Gm25425, Gm25431, Gm25450, Gm25453, Gm25457, Gm25464, Gm25473, Gm25475, Gm25481, Gm25482,
Gm25489, Gm25494, Gm25512, Gm25513, Gm25514, Gm25515, Gm25516, Gm25518, Gm25521, Gm25522, Gm25524, Gm25525, Gm25538, Gm25541, Gm25542, Gm25549, Gm25552, Gm25558, Gm25560, Gm25563, Gm25565, Gm25572, Gm25577, Gm25578, Gm25579,
Gm25581, Gm25587, Gm25589, Gm25596, Gm25598, Gm25599, Gm25600, Gm25609, Gm25618, Gm25619, Gm25622, Gm25623, Gm25626, Gm25627, Gm25628, Gm25629, Gm25630, Gm25633, Gm25634, Gm25637, Gm25644, Gm25650, Gm25652, Gm25657, Gm25670,
Gm25672, Gm25681, Gm25682, Gm25684, Gm25696, Gm25698, Gm25699, Gm25703, Gm25704, Gm25705, Gm25716, Gm25718, Gm25721, Gm25728, Gm25730, Gm25739, Gm25740, Gm25755, Gm25768, Gm25781, Gm25783, Gm25784, Gm25785, Gm25792, Gm25793,
Gm25794, Gm25796, Gm25797, Gm25798, Gm25799, Gm25801, Gm25805, Gm25806, Gm25810, Gm25811, Gm25812, Gm25813, Gm25814, Gm25815, Gm25818, Gm25819, Gm25827, Gm25828, Gm25831, Gm25834, Gm25851, Gm25867, Gm25873, Gm25875, Gm25879,
Gm25881, Gm25886, Gm25887, Gm25895, Gm25897, Gm25898, Gm25899, Gm25903, Gm25918, Gm25924, Gm25926, Gm25929, Gm25930, Gm25935, Gm25937, Gm25938, Gm25939, Gm25964, Gm25968, Gm25982, Gm25985, Gm25987, Gm25995, Gm26000, Gm26002,
Gm26007, Gm26008, Gm26011, Gm26017, Gm26020, Gm26022, Gm26038, Gm26044, Gm26046, Gm26049, Gm26054, Gm26055, Gm26056, Gm26057, Gm26061, Gm26062, Gm26063, Gm26064, Gm26065, Gm26066, Gm26071, Gm26072, Gm26076, Gm26084, Gm26091,
Gm26099, Gm26101, Gm26104, Gm26105, Gm26107, Gm26108, Gm26110, Gm26111, Gm26121, Gm26122, Gm26125, Gm26126, Gm26127, Gm26128, Gm26129, Gm26131, Gm26133, Gm26138, Gm26139, Gm26143, Gm26146, Gm26150, Gm26159, Gm26164, Gm26166,
Gm26176, Gm26177, Gm26178, Gm26180, Gm26181, Gm26187, Gm26189, Gm26203, Gm26204, Gm26206, Gm26207, Gm26214, Gm26226, Gm26227, Gm26228, Gm26239, Gm26240, Gm26244, Gm26245, Gm26249, Gm26253, Gm26254, Gm26255, Gm26256, Gm26257,
Gm26263, Gm26264, Gm26271, Gm26279, Gm26285, Gm26312, Gm26314, Gm26316, Gm26325, Gm26327, Gm26328, Gm26331, Gm26335, Gm26357, Gm26359, Gm26361, Gm26369, Gm26371, Gm26373, Gm26375, Gm26378, Gm26402, Gm26403, Gm26411, Gm26420,
Gm26424, Gm26425, Gm26430, Gm26435, Gm26437, Gm26439, Gm26441, Gm26442, Gm26446, Gm26449, Gm26454, Gm26468, Gm26473, Gm26478, Gm26479, Gm26485, Gm26487, Gm26497, Gm26500, Gm26501, Gm26505, Gm27449, Gm7324, Gpatch1, Gpatch8,
Gpkow, Gtpbp1, Gtpbp2, Gtsf1, H1f2, H1f3, H2ab1, H2ab3, Hbs1l, Hdac7, Helz, Hipk3, Hltf, Hmx2, Hnrnpa0, Hnrnpa1, Hnrnpa2b1, Hnrnpa3, Hnrnpab, Hnrnpc, Hnrnpd, Hnrnpdl, Hnrnpk, Hnrnpl, Hnrnpll,
Hnrnpm, Hnrnpu, Hnrnpul1, Hnrnpul2, Hspa1a, Hspa1b, Hspa8, Htatsf1, Ifih1, Igf2bp1, Igf2bp2, Igf2bp3, Ik, Ikbke, Ilf3, Ints15, Irf3, Isy1, Iws1, Jak2, Jmjd6, Kat8, Khdc4, Khdrbs1, Khdrbs2,
Khdrbs3, Khnyn, Khsrp, L1td1, Larp1, Larp4b, Larp7, Leo1, Lmntd2, Lncbate1, Lrpprc, Lsm1, Lsm10, Lsm11, Lsm14b, Lsm2, Lsm3, Lsm4, Lsm5, Lsm6, Lsm7, Lsm8, Luc7l, Luc7l2, Luc7l3,
Magoh, Magohb, Mapk8, Mapk9, Mapkapk2, Marveld3, Mavs, Mblac1, Mbnl1, Mbnl2, Med1, Meioc, Mettl14, Mettl16, Mettl3, Mettl8, Mex3d, Mfap1a, Mfap1b, Mir144, Mir196a-1, Mir196a-2, Mir196b, Mir451a, Mir451b,
Mir466l, Mir7578, Mirlet7b, Mirlet7c-1, Mirlet7c-2, Mlh1, Mov10, Mrto4, Mtdh, Mtor, Mtpap, Mtrex, Myd88, Myef2, Myg1, Myod1, N4bp2, Naa12, Nanos1, Nanos2, Nanos3, Nbas, Nbdy, Ncbp1, Ncbp2,
Ncbp3, Ncl, Ncoa1, Ncoa2, Nfkbiz, Nicol1, Noct, Nol3, Nova1, Nova2, Npm1, Nr1h2, Nr1h3, Nrde2, Nsrp1, Nsun2, Nudt12, Nudt16, Nudt16l2, Nudt21, Nup98, Nxf2, Nxf3, Nxf7, Nynrin,
Obi1, Pabpc1, Pabpc1l, Pabpc2, Pabpc4, Pabpn1, Pabpn1l, Paf1, Paip1, Pan2, Pan3, Papola, Parn, Patl1, Patl2, Paxbp1, Pcbp1, Pcbp4, Pcf11, Pcif1, Pde12, Pde6c, Pelo, Phf5a, Phrf1,
Pias4, Piwil1, Piwil2, Piwil4, Pkp1, Pkp3, Plcb1, Plekhn1, Plrg1, Pnldc1, Pnpt1, Pnrc1, Pnrc2, Polr2a, Pparg, Ppie, Ppil1, Pqbp1, Prdx6, Prdx6b, Prkaca, Prmt5, Prmt7, Prmt9, Prpf18,
Prpf19, Prpf3, Prpf31, Prpf38a, Prpf38b, Prpf39, Prpf4, Prpf40a, Prpf40b, Prpf4b, Prpf6, Prpf8, Prr5l, Prrc2a, Prrc2b, Psip1, Ptbp1, Ptbp2, Ptbp3, Ptcd2, Puf60, Pum1, Pum2, Pus1, Pus3,
Pus7, Pus7l, Pusl1, Pym1, Qki, Ramac, Rara, Rbbp6, Rbfox1, Rbfox2, Rbfox3, Rbm10, Rbm11, Rbm14, Rbm15, Rbm15b, Rbm17, Rbm20, Rbm22, Rbm24, Rbm25, Rbm3, Rbm33, Rbm38, Rbm39,
Rbm4, Rbm41, Rbm42, Rbm44, Rbm46, Rbm47, Rbm48, Rbm4b, Rbm5, Rbm6, Rbm7, Rbm8a, Rbmx, Rbmx2, Rbmxl1, Rbmxl2, Rbmy, Rbmyf1, Rbmyf6, Rbmyf9, Rbpms, Rbpms2, Rbx1, Rc3h1, Rc3h2,
Rest, Rida, Rigi, Rnasel, Rnf113a1, Rnf113a2, Rngtt, Rnmt, Rnpc3, Rnps1, Rnu11, Rnu12, Rnu5g, Rock1, Rock2, Rprd1a, Rprd1b, Rprd2, Rps6kb1, Rpusd2, Rpusd3, Rpusd4, Rsrc1, Rsrp1, Rtcb,
Rxra, Rxrb, S100a10, Safb, Samd4, Samd4b, Sap18, Sap30bp, Sart1, Sart3, Scaf1, Scaf11, Scaf4, Scaf8, Scgb1a1, Scnm1, Sde2, Secisbp2, Senp1, Setx, Sf1, Sf3a1, Sf3a2, Sf3a3, Sf3b1,
Sf3b2, Sf3b3, Sf3b4, Sf3b5, Sf3b6, Sfpq, Sfswap, Skic2, Skic3, Skic8, Slbp, Slc11a1, Slc39a5, Slfn14, Slirp, Slu7, Smg1, Smg5, Smg6, Smg7, Smg8, Smg9, Smn1, Smndc1, Smu1,
Snd1, Snip1, Snrnp200, Snrnp25, Snrnp35, Snrnp70, Snrpa, Snrpa1, Snrpb, Snrpb2, Snrpc, Snrpd1, Snrpd2, Snrpd3, Snrpe, Snrpf, Snrpg, Snrpn, Snu13, Snw1, Son, Sp1, Srebf1, Srpk1, Srpk2,
Srpk3, Srrm1, Srrm2, Srrm4, Srsf1, Srsf10, Srsf12, Srsf2, Srsf3, Srsf4, Srsf5, Srsf6, Srsf7, Srsf9, Ssb, Ssu72, Stat3, Strap, Sugp1, Supv3l1, Swt1, Syf2, Sympk, Syncrip, Taf1,
Taf10, Taf11, Taf12, Taf13, Taf15, Taf2, Taf3, Taf4, Taf4b, Taf5, Taf6, Taf7, Taf8, Taf9, Tardbp, Tbk1, Tbp, Tbrg4, Tcerg1, Tdrd6, Tent2, Tent4a, Tent4b, Tent5a, Tent5b,
Tent5c, Tent5d, Tesk1, Tfcp2, Tfip11, Thoc2, Thoc2l, Thoc7, Thra, Thrap3, Thrb, Thumpd2, Tia1, Tial1, Tirap, Tnrc6a, Tnrc6b, Tnrc6c, Tob1, Tra2a, Tra2b, Traf2, Traf3, Traf3ip2, Traf5,
Traf6, Trim25, Trim71, Trmt10c, Trmt6, Trmt61a, Trp53, Trub1, Trub2, Tssc4, Ttc5, Tut1, Tut4, Tut7, Txnl4b, U2af1, U2af1l4, U2af2, Ubl5, Upf1, Upf2, Upf3a, Upf3b, Usp25, Usp39,
Usp4, Usp49, Vdr, Vegfa, Vim, Vip, Virma, Wbp4, Wdr33, Wdr77, Wdr83, Wtap, Xab2, Xrn1, Xrn2, Ybx1, Ybx2, Yju2, Yju2b, Ythdc1, Ythdf1, Ythdf2, Ythdf3, Zar1, Zbtb1,
Zbtb7a, Zbtb8os, Zc3h12a, Zc3h12b, Zc3h12c, Zc3h12d, Zc3h13, Zc3h14, Zc3h3, Zc3hav1, Zcchc7, Zcchc8, Zcrb1, Zfp36, Zfp36l1, Zfp36l2, Zfp36l3, Zfp473, Zfp64, Zfp830, Zhx2, Zic3, Zmat2, Zrsr2

Gene set: GOBP_MRNA_METABOLIC_PROCESS
mRNA metabolic process
Exact source: GO:0016071
